Gene list: DEF6
Species: Homo sapiens
Database: Harmonizome dataset Pathway Commons Protein-Protein Interactions
Description: differentially expressed in FDCP 6 homolog (mouse). DEF6, or IBP, is a guanine nucleotide exchange factor (GEF) for RAC (MIM 602048) and CDC42 (MIM 116952) that is highly expressed in B and T cells (Gupta et al., 2003 [PubMed 12923183]).[supplied by OMIM, Mar 2008] (NCBI Entrez Gene Database, 50619)
Link: http://www.ncbi.nlm.nih.gov/gene/50619
Set type: interacting protein
Association: protein-protein associations from low-throughput or high-throughput protein-protein interaction data
Measurement: association by data aggregation

Genes (13):
APP, BEGAIN, CDC42, LCK, MAX, MYC, RAC1, RAC2, RHOA, RHOB, RHOC, UBC, ZAP70
